Organism: Drosophila melanogaster
Source: Alliance of Genome Resources curated wild-type expression

Genes expressed here (1):
- ple (pale): (adult stage, in situ reporter) PMID:34473057

Further genes annotated to more specific terms (11):
- Abd-B (Abdominal B)
- ChAT (Choline acetyltransferase)
- dsx (doublesex)
- fru (fruitless)
- Gr33a (Gustatory receptor 33a)
- Gr58c (Gustatory receptor 58c)
- Gr61a (Gustatory receptor 61a)
- Gr64e (Gustatory receptor 64e)
- Gr64f (Gustatory receptor 64f)
- Ir25a (Ionotropic receptor 25a)
- Ir76b (Ionotropic receptor 76b)

Structure: adult ascending neuron
Any adult neuron with its cell body in the thorax or abdomen (including appendages and ventral nerve cord) that passes through the cervical connective to the brain.
Identifier: FBbt:00048301
Parent terms: is a adult neuron
Child terms with annotated genes: leg taste bristle ascending tarsal chemosensory neuron (7); adult male copulation reporting neuron (2); adult fruitless vAB3 neuron (2); adult fruitless dMS9 neuron (1); adult fruitless vMS13 neuron (1); adult fruitless vPR13 neuron (1); adult fruitless vPR1 neuron (1); adult AN27X003 neuron (1)
